Phenotype: increased T-helper 17 cell number
Species: Mus musculus
Database: Mouse Genome Informatics, Mammalian Phenotype annotations of single-gene genotypes
Description: increased number of CD4-positive, alpha-beta T cells with the phenotype RORgamma-t-positive that produces IL-17
Identifier: MP:0010219
Synonyms: increased helper T cell type 17 number; increased Th17 cell number; increased Th17 T cell number; increased Th17 T lymphocyte number; increased Th17 T-cell number; increased Th17 T-lymphocyte number
Parent terms: is a increased CD4-positive, alpha-beta T cell number; is a abnormal T-helper 17 cell number; is a increased T-helper cell number

Genes whose perturbation gives this phenotype (14):
- Il17ra (interleukin 17 receptor A): Il17ra<tm1.2Kurs>/Il17ra<tm1.2Kurs> PMID:22951726
- Ier3 (immediate early response 3): Ier3<tm1Mxw>/Ier3<tm1Mxw> PMID:22550081
- Dusp14 (dual specificity phosphatase 14): Dusp14<Gt(OST210117)Lex>/Dusp14<Gt(OST210117)Lex> PMID:24403530
- Vsig4 (V-set and immunoglobulin domain containing 4): Vsig4<tm1Gne>/Vsig4<tm1Gne> PMID:30662948
- Il2 (interleukin 2): Il2<tm1Hor>/Il2<tm1Hor> PMID:17363300
- Entpd7 (ectonucleoside triphosphate diphosphohydrolase 7): Entpd7<tm1Ktak>/Entpd7<tm1Ktak> PMID:23241884
- Vtcn1 (V-set domain containing T cell activation inhibitor 1): Vtcn1<tm1Xxz>/Vtcn1<tm1Xxz> PMID:21727190
- Bsg (basigin): Bsg<tm1Tmu>/Bsg<tm1Tmu> PMID:25891969
- Unc93b1 (unc-93 homolog B1, TLR signaling regulator): Unc93b1<tm1.1Kmiy>/Unc93b1<tm1.1Kmiy> PMID:21683627
- Nfil3 (nuclear factor, interleukin 3, regulated): Nfil3<tm1Pbro>/Nfil3<tm1Pbro> PMID:24442434
- Ackr4 (atypical chemokine receptor 4): Ackr4<tm1.1Rjbn>/Ackr4<tm1.1Rjbn> PMID:20562329
- Zc3h12d (zinc finger CCCH type containing 12D): Zc3h12d<tm1Tom>/Zc3h12d<tm1Tom> PMID:24415781
- Siglech (sialic acid binding Ig-like lectin H): Siglech<tm1.1Ksat>/Siglech<tm1.1Ksat> PMID:22177923
- Adcyap1 (adenylate cyclase activating polypeptide 1): Adcyap1<tm1Clw>/Adcyap1<tm1Clw> PMID:23500093
